Gene list: nucleotide salvage
Species: Homo sapiens
Database: Harmonizome dataset GO Biological Process Annotations 2015
Description: Any process which produces a nucleotide, a compound consisting of a nucleoside that is esterified with (ortho)phosphate or an oligophosphate at any hydroxyl group on the glycose moiety, from derivatives of it without de novo synthesis. (Gene Ontology, GO_0043173)
Link: http://amigo.geneontology.org/amigo/term/GO:0043173
Set type: biological process

Genes (14):
ADA ADK AMPD1 AMPD2 AMPD3 APRT HPRT1 NAPRT PRTFDC1 UCK1 UCK2 UCKL1 UPP1 UPP2
